positive regulation of pattern recognition receptor signaling pathway
Rattus norvegicus, Gene Ontology annotations

Any process that decreases the rate, frequency or extent of a pattern recognition receptor signaling pathway.

Identifier: GO:0062208
Parent terms: is a positive regulation of signal transduction; is a positive regulation of innate immune response; is a regulation of pattern recognition receptor signaling pathway
Regulates: positively regulates pattern recognition receptor signaling pathway
Child terms with annotated genes: positive regulation of toll-like receptor signaling pathway (5); positive regulation of toll-like receptor 2 signaling pathway (7); positive regulation of toll-like receptor 3 signaling pathway (6); positive regulation of toll-like receptor 4 signaling pathway (18); positive regulation of toll-like receptor 7 signaling pathway (6); positive regulation of toll-like receptor 8 signaling pathway (3); positive regulation of toll-like receptor 9 signaling pathway (14); positive regulation of toll-like receptor 13 signaling pathway (1); positive regulation of nucleotide-binding domain, leucine rich repeat containing receptor signaling pathway (8); positive regulation of inflammasome-mediated signaling pathway (39); positive regulation of cGAS/STING signaling pathway (16); positive regulation of MDA-5 signaling pathway (7); positive regulation of RIG-I signaling pathway (16)
Aspect: biological process
Evidence codes: IBA biological aspect of ancestor; IEA electronic annotation; ISO sequence orthology

Genes annotated directly (1):
- Zdhhc5 (zDHHC palmitoyltransferase 5): involved in, IBA; IEA; ISO

Further genes annotated to more specific terms (105):
Adcy7, Ankrd17, Atat1, Brcc3, Brcc3dc, Btk, Casp1, Casp4, Casr, Ccdc134, Cd14, Cd36, Cd36l1, Cyba, Ddx3x, Ddx60, Dhx33, Dhx35, Dhx58, Egfr, F2rl1, Gbp2, Gbp5, Gdi1, Gnas,
Hdac6, Herc6, Hmgb1, Hsp90b1, Hspa1a, Hspa1b, Ifi35, Kat2a, Kcnk6, Lats1, Lats2, Lbp, LOC134486712, Lrch4, Ltf, Lyn, Map3k7, Mapk8, Marchf5, Mark4, Mavs, Mfhas1, Mir21, Msr1, Mul1,
Myd88, Myo1f, Nagk, Nek7, Ninj1, Nr1h3, Oasl, Or6a2, P2rx7, Peli1, Peli3, Pik3ap1, Pikfyve, Pja2, Plcg2, Ppp2ca, Prkd1, Ptpn22, Pum1, Pum2, Rnf39, Rsad2, Rtn4, Slc15a3, Slc15a4,
Slc19a1, Slc46a2, Stmp1, Syk, Tab1, Tasl, Ticam2, Tirap, Tlr1, Tlr4, Tlr6, Tlr9, Treml4, Trim10, Trim15, Trim3, Trim69, Usp15, Usp17l8, Usp17la, Usp17la2, Usp17lh, Usp50, Wdfy1, Zc3hav1,
Zcchc3, Zdhhc1, Zdhhc3, Zdhhc9, Znrf1
